GO term: Cdc42 GTPase complex
Species: Aspergillus nidulans FGSC A4
Database: Gene Ontology annotations
Description: A protein complex formed by the association of the small GTPase Cdc42 with additional proteins. In Schizosaccharomyces the complex contains the Cdc42, Ras1, Scd1, Scd2, andShk1 proteins, and functions in the Ras1-Scd GTPase signaling pathway.
Identifier: GO:0071521
Synonyms: Ras1-Scd1-Scd2-Cdc42-Shk1 complex
Parent terms: is a intracellular protein-containing complex; is a GTPase complex
Aspect: cellular component
Evidence codes: IEA electronic annotation

Genes annotated directly (1):
- ANIA_00134 (protein arginine N-methyltransferase): part of, IEA
